Organism: Homo sapiens
Source: miEAA, NPInter mature

microRNAs (1):
hsa-miR-615-3p

microRNA set: MAPK12
